Organism: Mus musculus
Source: Gene Ontology annotations
Aspect: biological process
Evidence codes: IEA electronic annotation; IMP mutant phenotype; ISO sequence orthology; ISS sequence or structural similarity

Genes annotated directly (5):
- Plcg1 (phospholipase C, gamma 1): involved in, ISO
- Synj1 (synaptojanin 1): involved in, ISS; ISO
- Inpp5f (inositol polyphosphate-5-phosphatase F): acts upstream of or within, IMP PMID:19875726
- Plcb1 (phospholipase C, beta 1): involved in, ISO; IEA
- Plcb3 (phospholipase C, beta 3): involved in, ISO

GO term: phosphatidylinositol catabolic process
The chemical reactions and pathways resulting in the breakdown of phosphatidylinositol, any glycophospholipid with its sn-glycerol 3-phosphate residue is esterified to the 1-hydroxyl group of 1D-myo-inositol.
Identifier: GO:0031161
Synonyms: phosphatidylinositol breakdown; phosphatidylinositol catabolism; phosphatidylinositol degradation; PtdIns catabolic process; PtdIns catabolism
Parent terms: is a glycerophospholipid catabolic process; is a phosphatidylinositol metabolic process
